cerebellar ataxia type 48
Drosophila melanogaster, Alliance of Genome Resources disease annotations

An autosomal dominant cerebellar ataxia characterized by mid-adult onset of gait ataxia and/or cognitive-affective symptoms that has material basis in heterozygous mutation in the STUB1 gene on chromosome 16p13.3.

Identifier: DOID:0111746
Synonyms: SCA48; spinocerebellar ataxia 48
Parent terms: is a autosomal dominant cerebellar ataxia
Evidence codes: IEA electronic annotation

Associated genes (1):
- STUB1 (STIP1 homology and U-box containing protein 1): implicated via orthology, IEA based on STUB1 (Hsa)
